Phenotype: Hypoventilation
Organism: Homo sapiens
Source: Human Phenotype Ontology gene annotations
A reduction in the amount of air transported into the pulmonary alveoli by breathing, leading to hypercapnia (increase in the partial pressure of carbon dioxide).
Identifier: HP:0002791
Synonyms: Alveolar hypoventilation; Slow breathing; Under breathing
Parent terms: is a Abnormal pattern of respiration
Child terms with annotated genes: Nocturnal hypoventilation (17); Central hypoventilation (14)

Genes with this phenotype in their diseases (35):
- COLQ (collagen like tail subunit of asymmetric acetylcholinesterase): Synaptic congenital myasthenic syndrome (ORPHA:98915, occasional)
- RFC4 (replication factor C subunit 4): Morimoto-Ryu-Malicdan neuromuscular syndrome (OMIM:621010, 1/1)
- COL6A3 (collagen type VI alpha 3 chain): Bethlem muscular dystrophy (ORPHA:610, occasional)
- DZIP1L (DAZ interacting zinc finger protein 1 like): Autosomal recessive polycystic kidney disease (ORPHA:731, occasional)
- FDXR (ferredoxin reductase): multiple mitochondrial dysfunctions syndrome 9B (OMIM:620887, 1/1)
- SNORD115-1 (small nucleolar RNA, C/D box 115-1): Prader-Willi syndrome (OMIM:176270)
- MAGEL2 (MAGE family member L2): Prader-Willi syndrome (OMIM:176270)
- MOGS (mannosyl-oligosaccharide glucosidase): MOGS-congenital disorder of glycosylation (OMIM:606056); MOGS-CDG (ORPHA:79330, occasional)
- MKRN3-AS1 (MKRN3 antisense RNA 1): Prader-Willi syndrome (OMIM:176270)
- PWRN1 (Prader-Willi region non-protein coding RNA 1): Prader-Willi syndrome (OMIM:176270)
- PURA (purine rich element binding protein A): Severe neonatal hypotonia-seizures-encephalopathy syndrome due to 5q31.3 microdeletion (ORPHA:314655, occasional)
- HERC2 (HECT and RLD domain containing E3 ubiquitin protein ligase 2): Prader-Willi syndrome (OMIM:176270)
- SETD2 (SET domain containing 2, histone lysine methyltransferase): Rabin-Pappas syndrome (OMIM:620155, 9/12)
- COL12A1 (collagen type XII alpha 1 chain): Bethlem muscular dystrophy (ORPHA:610, occasional)
- EIF4A2 (eukaryotic translation initiation factor 4A2): neurodevelopmental disorder with hypotonia and speech delay, with or without seizures (OMIM:620455, 4/4)
- SLC5A7 (solute carrier family 5 member 7): congenital myasthenic syndrome 20 (OMIM:617143, 2/4)
- POLG (DNA polymerase gamma, catalytic subunit): mitochondrial DNA depletion syndrome 4a (OMIM:203700, 1/3)
- COL6A1 (collagen type VI alpha 1 chain): Bethlem muscular dystrophy (ORPHA:610, occasional)
- MYO1H (myosin IH): central hypoventilation syndrome, congenital, 2, and autonomic dysfunction (OMIM:619482, 3/3)
- PWAR1 (Prader Willi/Angelman region RNA 1): Prader-Willi syndrome (OMIM:176270)
- DCTN1 (dynactin subunit 1): Perry syndrome (OMIM:168605, 3/5)
- SNHG14 (small nucleolar RNA host gene 14): Prader-Willi syndrome (OMIM:176270)
- NPAP1 (nuclear pore associated protein 1): Prader-Willi syndrome (OMIM:176270)
- COX11 (cytochrome c oxidase copper chaperone COX11): mitochondrial complex IV deficiency, nuclear type 23 (OMIM:620275, 1/2)
- SH3TC2 (SH3 domain and tetratricopeptide repeats 2): Charcot-Marie-Tooth disease type 4C (ORPHA:99949, occasional)
- PHOX2B (paired like homeobox 2B): central hypoventilation syndrome, congenital, 1, with or without Hirschsprung disease (OMIM:209880, 20/20)
- COL13A1 (collagen type XIII alpha 1 chain): Synaptic congenital myasthenic syndrome (ORPHA:98915, occasional)
- MKRN3 (makorin ring finger protein 3): Prader-Willi syndrome (OMIM:176270)
- LAMB2 (laminin subunit beta 2): Synaptic congenital myasthenic syndrome (ORPHA:98915, occasional)
- PKHD1 (PKHD1 ciliary IPT domain containing fibrocystin/polyductin): Autosomal recessive polycystic kidney disease (ORPHA:731, occasional)
- NDUFS6 (NADH:ubiquinone oxidoreductase subunit S6): mitochondrial complex I deficiency, nuclear type 9 (OMIM:618232)
- LAMA2 (laminin subunit alpha 2): Laminin subunit alpha 2-related congenital muscular dystrophy (ORPHA:258, occasional)
- DMD (dystrophin): Duchenne muscular dystrophy (OMIM:310200)
- COL6A2 (collagen type VI alpha 2 chain): Bethlem muscular dystrophy (ORPHA:610, occasional)
- SNORD116-1 (small nucleolar RNA, C/D box 116-1): Prader-Willi syndrome (OMIM:176270)

Further genes annotated to more specific terms (25):
- ACTA1 (actin alpha 1, skeletal muscle)
- ALK (ALK receptor tyrosine kinase)
- ASCL1 (achaete-scute family bHLH transcription factor 1)
- CFL2 (cofilin 2)
- CRLS1 (cardiolipin synthase 1)
- DNAJB4 (DnaJ heat shock protein family (Hsp40) member B4)
- FBXO22 (F-box protein 22)
- FKRP (fukutin related protein)
- HNRNPK (heterogeneous nuclear ribonucleoprotein K)
- HOXA1 (homeobox A1)
- KLHL41 (kelch like family member 41)
- LBX1 (ladybird homeobox 1)
- LMOD3 (leiomodin 3)
- MECP2 (methyl-CpG binding protein 2)
- MYH7 (myosin heavy chain 7)
- MYPN (myopalladin)
- NDUFAF2 (NADH:ubiquinone oxidoreductase complex assembly factor 2)
- NEB (nebulin)
- NOTCH3 (notch receptor 3)
- RET (ret proto-oncogene)
- SELENON (selenoprotein N)
- SLC52A3 (solute carrier family 52 member 3)
- TPM2 (tropomyosin 2)
- TPM3 (tropomyosin 3)
- TTN (titin)
